Rheaume et al.Nat Commun.27, Retina
Mus musculus, CellMarker 2.0

Cell Ontology: CL:0000740
Papers: Single cell transcriptome profiling of retinal ganglion cells identifies cellular subtypes. Nature communications 2018 (PMID 30018341)
Tissue: Retina
Condition: normal

Marker genes (14):
- Avil (advillin): single-cell sequencing (PMID 30018341)
- C1galt1 (core 1 synthase, glycoprotein-N-acetylgalactosamine 3-beta-galactosyltransferase, 1): single-cell sequencing (PMID 30018341)
- Cfp (complement factor properdin): single-cell sequencing (PMID 30018341)
- Col13a1 (collagen, type XIII, alpha 1): single-cell sequencing (PMID 30018341)
- Col28a1 (collagen, type XXVIII, alpha 1): single-cell sequencing (PMID 30018341)
- Dcn (decorin): single-cell sequencing (PMID 30018341)
- Gm11413 (predicted gene 11413): single-cell sequencing (PMID 30018341)
- Mef2c (myocyte enhancer factor 2C): single-cell sequencing (PMID 30018341)
- Palmd (palmdelphin): single-cell sequencing (PMID 30018341)
- Pappa2 (pappalysin 2): single-cell sequencing (PMID 30018341)
- Podn (podocan): single-cell sequencing (PMID 30018341)
- Runx1 (runt related transcription factor 1): single-cell sequencing (PMID 30018341)
- Skap1 (src family associated phosphoprotein 1): single-cell sequencing (PMID 30018341)
- Slc35f2 (solute carrier family 35, member F2): single-cell sequencing (PMID 30018341)
